Organism: Homo sapiens
Source: MSigDB 2026.2.Hs, GO biological process

Members (18):
- BBS4 (Bardet-Biedl syndrome 4)
- CEP290 (centrosomal protein 290)
- CRB2 (crumbs cell polarity complex component 2)
- DZANK1 (double zinc ribbon and ankyrin repeat domains 1)
- MYO7A (myosin VIIA)
- NRL (neural retina leucine zipper)
- OLFM3 (olfactomedin 3)
- RAB37 (RAB37, member RAS oncogene family)
- RDH13 (retinol dehydrogenase 13)
- RORB (RAR related orphan receptor B)
- RP1 (RP1 axonemal microtubule associated)
- RPGR (retinitis pigmentosa GTPase regulator)
- SAMD11 (sterile alpha motif domain containing 11)
- SAMD7 (sterile alpha motif domain containing 7)
- TH (tyrosine hydroxylase)
- THY1 (Thy-1 cell surface antigen)
- TULP1 (TUB like protein 1)
- VEGFA (vascular endothelial growth factor A)

Gene list: GOBP_EYE_PHOTORECEPTOR_CELL_DEVELOPMENT
eye photoreceptor cell development
Exact source: GO:0042462
